cerebral cavernous malformation 3
Drosophila melanogaster, Alliance of Genome Resources disease annotations

A cerebral cavernous malformation that has material basis in mutation in the PDCD10 gene on chromosome 3q26.1.

Identifier: DOID:0060671
Synonyms: CCM3; cerebral cavernous malformations 3; PDCD10-related disorder
Parent terms: is a autosomal dominant disease; is a intellectual disability; is a Familial Cerebral Cavernous Malformation; is a Micrognathism
Evidence codes: IEA electronic annotation

Associated genes (1):
- Ccm3 (Cerebral cavernous malformation 3): implicated via orthology, IEA based on PDCD10 (Hsa); IEA based on PDCD10 (Hsa), Pdcd10 (Mmu)
